# Stimulation of the cell death response by PAK-2p34

Organism: Homo sapiens
Source: miEAA, miRPathDB Reactome mature

microRNAs (2):
- hsa-miR-155-5p
- hsa-miR-224-5p
